CAY10434
Homo sapiens, Probes & Drugs

Targets (5):
- CYP1A2 (cytochrome P450 family 1 subfamily A member 2): biochemical pActivity 6.1
- CYP2C19 (cytochrome P450 family 2 subfamily C member 19): biochemical pActivity 5.21
- CYP2C9 (cytochrome P450 family 2 subfamily C member 9): biochemical pActivity 4.48
- CYP2D6 (cytochrome P450 family 2 subfamily D member 6 (gene/pseudogene)): biochemical pActivity 6.39
- CYP3A4 (cytochrome P450 family 3 subfamily A member 4): biochemical pActivity 5.35
